Alstrom syndrome
Homo sapiens, Enrichr library Rare Diseases GeneRIF ARCHS4 Predictions

Set type: genes associated with a disease
Resource: https://www.ncbi.nlm.nih.gov/gene/about-generif

Genes (200):
NCF1 RGS22 NSUN4 FPR1 FRAT1 RP11-384K6.6 SPATA31A3 DHX34 CALR3 TPD52L3 ABTB1 NCF2 CTA-246H3.8 TCP11 GRK6 RNF148 ZDHHC18 ACTL7A RP11-526D8.7 FAM157A ZNF646 CCDC54 RNF133 SSH2 RP11-249L12.1
RP11-613H2.1 XPO6 RP11-1023L17.2 LRRC25 TSKS TTC7A PBX2 C21orf140 VNN2 ADGRE5 RP11-1379J22.7 CTC-441N14.4 CABS1 ADGRG3 TBC1D3F SBNO2 KDM6B LRRC74A CEACAM3 IL17RA NUP98 GTF2IP12 RP11-527L4.9 NFAM1 MXD1
HCK WAS ABCA7 NCF1B ARRB2 PCSK4 TPPP2 TSSK3 AC018755.18 RP11-274B21.2 PROK2 OR7E104P MED25 LRRC37A6P CIMAP1D SOFU1 TMCO2 SLC45A4 CTAGE1 ARAP1 SOX30 WDTC1 AKAP4 LYN RP11-266L9.3
MARCHF10 TEX44 TSSK6 TEX55 UBE2U CFP LILRA6 NBEAL2 RASGRP4 HMGB4 TRIM42 VASP TLR8 CSF2RB GTF2IP20 SPATA31C1 CREBBP PGK2 HSFY1P1 APOBR RIMBP3 ODF1 SMCP RNF151 RP11-114H24.2
CCDC188 TBATA LRCH4 SPATA31D1 FMNL1 LMNTD2 TNFRSF10C SRRM5 DRICH1 CRISP2 C5AR1 SPATA31D5P STK40 ADGRE2 P2RY13 C10orf105 RAD21L1 SLC6A6 ACSBG2 TXNDC2 MYO1F SPI1 C20orf173 SUMO1P1 LRRC37A3
RARA SPATC1 CLEC4E SIRPD PHOSPHO1 CHST15 SPATA31A5 ADAM8 AC130709.1 SPATA31F1 TREML2 NADK LILRB3 GTSF1L LRRC37A4P SPATA3 GLT1D1 RP11-798K23.3 SPATA31E1 ITGAX FSCB FBRS TLR6 DNAAF3 AP5B1
RP4-816N1.8 SIGLEC5 AHCTF1 SMAP2 RP11-360D2.1 C2orf78 TSPAN16 RP11-566K19.5 BPIFA3 BAZ2A CCDC9 RP13-254B10.1 SIRPB1 CSNK1G2 FCN1 KIF2B MS4A14 SPACA4 U51561.1 RNF169 CAPZA3 MMP25 CCDC187 FPR2 RP11-98J23.1
SPATA31A1 C3orf22 DUSP21 ZNF592 TLR2 AKNA TBC1D28 CXCR1 RP11-206L10.2 PRM1 EP300 RP11-24M17.5 ELF4 CXCR2 SIGLEC9 PRM2 ARHGAP27 C11orf42 AQP9 SPATA31C2 SPPL2C PRNT LRTM3 RP11-848G14.5 ST6GALNAC2
